Organism: Homo sapiens
Source: Harmonizome dataset TISSUES Curated Tissue Protein Expression Evidence Scores
Set type: tissue
Association: protein-tissue associations by integrating evidence from manual literature curation
Measurement: association by literature curation

Genes (876):
AAK1, AAMDC, ABHD12, ABHD17A, ABHD17AP1, ABHD6, ABI1, ABL1, ABR, ACADVL, ACAP1, ACHE, ACOT4, ACOT7, ADAM11, ADAM22, ADAMTS18, ADCYAP1R1, ADGRB3, ADGRF3, ADRA1A, AFAP1L2, AFF2, AHRR, AK9,
AKAP8, ALDOC, ALPL, AMER2, AMER3, AMPH, AMT, ANKH, ANKRD28, ANKRD34A, ANKS6, AP3B2, APBB1, APOD, APOE, APP, ARF1, ARF3, ARF4, ARHGAP22, ARHGAP5, ARK2C, ARL5A, ARSB, ASAH1,
ASB16, ASIC4, ASPHD2, ATAD1, ATAD2, ATF3, ATL2, ATP1A1, ATP1B3, ATP2A2, ATP5F1E, ATP5MG, ATP6V0E2, ATP6V1A, ATP6V1D, ATP6V1E1, ATP8B2, ATXN1, AUP1, AVPI1, AVPR1B, B4GALNT4, B4GALT5, BABAM1, BAP1,
BARHL1, BBOF1, BBOX1, BCL2L2, BEND6, BEX3, BICD1, BKGD, BLVRB, BMP10, BOLA1, BROX, BRPF1, BTN2A2, C14orf132, C15orf61, C1orf174, C1QC, C1QTNF3, C2CD5, C9orf72, CA10, CA8, CABP1, CACNA1A,
CACNA2D1, CACNG2, CACNG3, CACNG8, CALB1, CALB2, CALCRL, CAMK4, CANX, CAP1, CAPRIN2, CARNS1, CATSPER3, CBLN1, CCAR1, CCDC136, CCDC62, CCDC92, CCNG2, CCNY, CCSER2, CCT3, CCT7, CCT8, CDH17,
CDH18, CDKL1, CDR2, CEBPD, CEP295, CFAP20, CFAP47, CFLAR, CGA, CHCHD10, CHCHD2, CHD1, CHGA, CHGB, CHMP2B, CHN2, CHRNB3, CIZ1, CKB, CKMT1A, CKMT1B, CLCA4, CLCN4, CLDN9, CLEC18B,
CLIP3, CLN3, CLP1, CMPK1, CNBP, CNIH4, CNNM4, CNTN1, CNTN5, CNTN6, COA4, COPG1, COPS2, COPS4, COQ5, CORO7, COX16, COX17, COX18, COX6B1, CPLANE1, CPLX1, CPLX2, CPLX4, CRB1,
CRB2, CRHR1, CRYL1, CSDE1, CSE1L, CTNNA1, CTSC, CWC15, CYB5D1, CYBC1, CYCS, CYP26B1, CYTH1, DAD1, DAO, DAPK1, DBNL, DDIT4L, DDX10, DDX46, DEPDC5, DGKZ, DIPK2A, DIS3L2, DKK1,
DLG2, DLG4, DMTF1, DNAJC5, DOC2A, DOLPP1, DPF1, DPH5, DPM1, DPY19L3, DRC11, DROSHA, DTX3, DUSP11, DYNC1LI1, DYNLL1, EDNRA, EEF1D, EFCAB3, EIF1AX, EIF1B, EIF2A, EIF3K, EIF4E3, ELAVL2,
EPM2A, ERBIN, ERCC1, ERO1B, ESYT3, ETFB, EVPL, EXD3, EXOSC3, FADS1, FADS6, FAIM2, FAM171B, FAM174A, FBXO15, FBXO2, FDFT1, FGA, FGF1, FGF5, FGFR2, FGFR4, FGGY, FIBP, FKBP7,
FLRT2, FLVCR2, FN1, FNBP1L, FOLR2, FRMD3, FSCN2, FTH1, FYB1, G6PC2, GABARAPL2, GABBR1, GABBR2, GABRA1, GABRA2, GABRA6, GADL1, GAL, GALNT13, GAMT, GARNL3, GAS7, GATC, GCAT, GCNT2,
GEMIN5, GET3, GGPS1, GH1, GHRHR, GHSR, GIPC1, GJA1, GJB3, GLI3, GLRA2, GNB5, GNG13, GNG3, GNG5, GNRHR, GPATCH11, GPR179, GPR37L1, GPR50, GPR83, GRB10, GRIA1, GRID2, GRID2IP,
GRIN1, GRIN2A, GRIN2B, GRM4, GRPEL2, GSTA4, GSTK1, GTF2H2, GTF3C6, GZF1, H1-3, H2AZ1, H4C1, H4C11, H4C12, H4C13, H4C14, H4C15, H4C16, H4C2, H4C3, H4C4, H4C5, H4C6, H4C8,
H4C9, HAGHL, HAPLN2, HAUS3, HDGF, HIF3A, HILPDA, HMG20B, HMGB1, HMGCLL1, HNMT, HNRNPA1, HNRNPA1L2, HNRNPC, HNRNPH1, HPCAL4, HS6ST1, HSP90AA1, HVCN1, HYAL4, HYOU1, IFI6, IFNA1, IFNA13, IFT122,
IFT46, IGF2, IGSF1, IL15, IL16, IL36A, ILK, IMMP1L, ING4, INPP5J, INSIG2, IRAK1BP1, ITGB4, ITM2B, ITM2C, JAML, JKAMP, KAT7, KCND1, KCNJ10, KCNJ3, KCNJ5, KCNJ6, KCNK10, KCNK9,
KCNMA1, KCTD14, KHDC1, KIF15, KIZ, KLHL2, KLHL8, KNDC1, KRT222, KRT72, KRT83, KRTAP22-1, KRTAP5-2, KTN1, KY, LACTB, LAMC2, LCMT1, LCN1, LDAF1, LDLRAD3, LETM1, LHB, LHX1, LILRA4,
LMBR1L, LMTK1, LPIN1, LPL, LRIT3, LRP6, MACROH2A1, MAD2L2, MALSU1, MAN2C1, MAOA, MAP2K5, MAP3K4, MAP4, MAPK13, MAPK4, MCEMP1, MCF2L2, MDGA1, MDH1, MEAF6, MED13L, MED22, MET, METTL6,
MGAT3, MGST3, MMAA, MOAP1, MORC2, MOV10L1, MPP1, MRO, MRPL13, MRPL33, MRPL42, MRPS18B, MRPS21, MRPS33, MSH6, MSRA, MSTO1, MTCL1, MTCL2, MTOR, MTUS2, MUS81, MYH2, MYO15A, MYRFL,
NACA, NACA3P, NAF1, NAGK, NAP1L1, NAP1L5, NAPG, NAT10, NCOA3, NCOA6, NCOR2, NDRG2, NDRG4, NDUFA13, NDUFB1, NDUFB8, NDUFB9, NDUFS3, NDUFV1, NDUFV3, NEURL2, NEUROD1, NFKBIA, NFKBIZ, NFU1,
NGFR, NINL, NIPBL, NMU, NNAT, NOS1, NOVA1, NPC1, NPM2, NQO2, NRBF2, NRBP2, NREP, NRG1, NSF, NSMAF, NSUN7, NTAQ1, NTF3, NTNG1, NUDC, NUDT18, NUDT4, NUP54, NUPR1,
NUTF2, OCIAD1, ODAD2, ODF2L, OGN, OLA1, OR10J1, OR12D2, OTOR, OTUD6B, OTX2, OXCT1, P2RX2, PAPLN, PAX5, PAX6, PCBP3, PCDHA10, PCDHAC2, PCSK6, PCSK9, PDCD5, PDCL, PDZD11, PEBP1,
PENK, PEX14, PGK1, PGRMC1, PHACTR1, PHC2, PHF3, PHKG2, PHLDA3, PHYHIPL, PI16, PIGK, PIGP, PITHD1, PIWIL4, PLAGL1, PLEKHB2, PLEKHG4, PLK5, PLXDC1, PMF1, PNMA1, PNMA2, PNPLA6, POLD2,
POLG2, POLR1D, POLR2G, POLR2L, POLR3H, POMC, POMT2, POPDC3, POU1F1, PPFIA4, PPM1K, PPP1CB, PPP1R17, PPP1R7, PPP2R3C, PPP4R1, PPP6C, PPT1, PRB4, PRDX2, PRKAR1B, PRKAR2A, PRKCQ, PRODH, PRRT1,
PSMA6, PSMC1, PSMC5, PSMD4, PSRC1, PTCHD1, PTGES3, PTH1R, PTN, PTPN12, PTPN23, PTTG1, PTTG3P, PVALB, PYDC1, QDPR, QPCT, QPCTL, R3HCC1L, RAB10, RAB11B, RAB11FIP3, RAB27A, RAB3A, RAB8A,
RAB8B, RAB9B, RACK1, RAD21, RALY, RAN, RAP1GAP2, RASD1, RASSF2, RBFOX3, RBM25, RBM48, RCN1, RDH12, RFX3, RGN, RGS9BP, RHBDD2, RHBDL3, RHBG, RHOC, RIPOR1, RLF, RMP64, RNF113A,
RNF168, RNF180, RNF25, RNFT1, RNPC3, RPL10A, RPL19, RPL23, RPL24, RPL26L1, RPL27, RPL28, RPL29, RPL30, RPL31, RPL32, RPL36A, RPL37, RPL37A, RPL39, RPL7A, RPLP1, RPLP2, RPS15A, RPS20,
RPS23, RPS24, RPS26, RPS29, RPS3, RPS3A, RPS6, RPS6KA6, RPS6KL1, RPS7, RSBN1L, RSKR, RTN4, RTRAF, RUNDC3A, RUVBL1, RYR2, S100PBP, SAMD9, SAMM50, SAR1B, SARAF, SCARB2, SCD, SCFD1,
SCG2, SCG3, SCG5, SCGN, SCRN1, SEBOX, SEC11C, SETD2, SEZ6, SEZ6L2, SF1, SFI1, SGMS1, SGPL1, SH3BP2, SIRT7, SLC12A4, SLC16A3, SLC18B1, SLC1A3, SLC25A21, SLC25A23, SLC25A28, SLC25A43, SLC26A10P,
SLC35B1, SLC35E2A, SLC35E2B, SLC35F1, SLC35G2, SLC38A11, SLC46A3, SLC47A1, SLC4A1, SLC4A10, SLC50A1, SLC6A12, SLC6A15, SMDT1, SMPX, SMYD4, SNAP91, SNCAIP, SNRNP200, SNRPB2, SNRPE, SNRPN, SNUPN, SNX18, SNX2,
SNX3, SON, SPEG, SPEN, SPIN1, SPOCK1, SPP1, SPRY3, SPTBN5, SRCIN1, SRRM4, SSBP2, SSBP3, SSH3, SSR3, SSX2IP, ST8SIA3, ST8SIA5, STK35, STRAP, STXBP5, SUMO2, SUN1, SURF4, SYNE1,
SYNGR1, SYNJ1, SYPL2, SYT14, SYT15, SYT2, SYT4, TALDO1, TARS1, TARS3, TASOR, TCEAL2, TCEAL4, TCEAL7, TEF, TENT4A, TEP1, THRB, TIMP4, TLE5, TLR4, TMCC2, TMEM120B, TMEM132B, TMEM14A,
TMEM179, TMEM182, TMEM222, TMEM229B, TMEM44, TMEM9, TMOD2, TMSB4X, TOE1, TOM1, TP53BP1, TPI1, TPPP3, TRADD, TRAF2, TRAK2, TRAPPC2L, TRAPPC4, TRAPPC9, TRHR, TRIM52, TRIM67, TSEN54, TSPAN13, TTBK2,
TTC8, TTC9B, TTLL7, TTYH1, TTYH3, TUBA1A, TUBA4A, TUBB, TVP23B, TXN, TXNDC9, TXNL4A, UBE2Q1, UBE4B, ULBP1, UNC13C, UQCC1, UQCC2, UQCRQ, UROS, USP31, UST, UTS2B, VAMP2, VARS2,
VBP1, VCP, VDAC1, VIPR1, VMA22, VN1R1, VPS25, WDR83OS, WFDC9, WIPF2, WSB1, WSCD2, YPEL4, YWHAH-AS1, ZBTB33, ZBTB39, ZC4H2, ZCCHC12, ZFP2, ZFR, ZFYVE21, ZFYVE28, ZIC1, ZIC4, ZNF12,
ZNF195, ZNF273, ZNF28, ZNF350, ZNF354B, ZNF365, ZNF417, ZNF454, ZNF471, ZNF497, ZNF512, ZNF521, ZNF565, ZNF567, ZNF574, ZNF577, ZNF593, ZNF638, ZNF684, ZNF688, ZNF708, ZNF765, ZNF846, ZNF860, ZP2,
ZSCAN4

Set: metencephalon
The anterior segment of the developing vertebrate hindbrain or the corresponding part of the adult brain composed of the cerebellum and pons. (BRENDA Tissue and Enzyme Source Ontology, BTO_0000673)
